NONHSAG022594
Homo sapiens, miEAA, NPInter mature

microRNAs (15):
hsa-miR-146a-3p, hsa-miR-146b-5p, hsa-miR-181b-3p, hsa-miR-216a-3p, hsa-miR-300, hsa-miR-381-3p, hsa-miR-409-5p, hsa-miR-4262, hsa-miR-450a-1-3p, hsa-miR-489-3p, hsa-miR-495-3p, hsa-miR-542-3p, hsa-miR-5688, hsa-miR-668-3p, hsa-miR-7153-5p
